Organism: Caenorhabditis elegans
Source: Alliance of Genome Resources disease annotations
Evidence codes: IEA electronic annotation

Associated genes (1):
- klp-11 (Kinesin-like protein): implicated via orthology, IEA based on KIF3B (Hsa)

Disease: retinitis pigmentosa 89
A retinitis pigmentosa characterized by onset of retinitis pigmentosa in the first decade of life and additional features of ciliopathy that has material basis in heterozygous mutation in the KIF3B gene on chromosome 20q11.21.
Identifier: DOID:0112146
Synonyms: RP89
Parent terms: is a autosomal dominant disease; is a retinitis pigmentosa
